vesicle
Caenorhabditis elegans, Gene Ontology annotations

Any small, fluid-filled, spherical organelle enclosed by membrane.

Identifier: GO:0031982
Parent terms: is a membrane-bounded organelle
Child terms with annotated genes: vesicle membrane (244); vesicle lumen (3); intracellular vesicle (428); extracellular vesicle (3)
Aspect: cellular component
Further genes annotated only to more specific terms: 431
Evidence codes: EXP inferred from experiment; IBA biological aspect of ancestor; IEA electronic annotation

Genes annotated directly (3):
- sta-2 (Signal transducer and activator of transcription b): located in, EXP PMID:21575913; IEA
- glo-1 (Ras-related protein Rab): located in, IEA
- snf-12 (Sodium-dependent transporter snf-12): located in, IEA

Genes annotated directly: is active in, IBA (4):
- cpi-1 (Cystatin cpi-1)
- ykt-6 (synaptobrevin family protein)
- dnj-25 (J domain-containing protein)
- cpi-2 (Cystatin cpi-2)
